Disease: Sick Sinus Syndrome 1, Autosomal Recessive
Species: Homo sapiens
Database: Rat Genome Database disease ontology annotations
Identifier: DOID:9003705
Synonyms: congenital absence of sinus rhythm; FAMILIAL SICK SINUS SYNDROME; sick sinus syndrome 1; Sick Sinus Syndrome, Congenital; Sinus Bradycardia Syndrome, Familial; Sinus Node Disease, Familial, Autosomal Recessive
Parent terms: is a sick sinus syndrome
Evidence codes: EXP inferred from experiment; IAGP association of genotype and phenotype

Genes annotated directly (1):
- SCN5A (sodium voltage-gated channel alpha subunit 5): EXP from CTD; IAGP from ClinVar; IAGP from ClinVar PMID:10508990; 56 more | susceptibility, IAGP from OMIM
